Gene set: Ear-patella-short stature syndrome ORPHA:2554
Species: Homo sapiens
Database: Enrichr library Orphanet Augmented 2021
Set type: genes associated with a disease
Resource: http://www.orphadata.org/

Genes (105):
FANCI ESCO2 DEPDC1B CLSPN CHEK1 CDC25A RRM2 CDCA3 BUB1B KIF15 ERCC6L SGO1 ORC4 TOP2A NCAPG2 STIL KIF20A SKA3 ORC1 CDCA8 ARHGAP11A CDC25C CCNF CHAF1B NCAPG
KIF14 CENPF GINS2 BIRC5 PRC1 CENPA GINS4 SHCBP1 MND1 MCM10 CCNB2 RAD54L EXO1 AUNIP HJURP MELK KIF23 SGO2 GINS1 KIF4A NEK2 ASPM RAD51AP1 GMNN DTL
NUSAP1 KIFC1 AURKB HASPIN FOXM1 TPX2 CDC6 AURKA POLQ CDCA2 KIF11 TTK CKAP2L NCAPH ORC6 KIF18A PLK4 RAD51 PCLAF CCNA2 CDCA5 TICRR HELLS BUB1 PLK1
WDHD1 CDC45 PBK TRIP13 PARPBP UHRF1 MCM4 CCNB1 KIF2C EME1 TROAP NDC80 PRR11 CDT1 KIF18B DEPDC1 KNL1 NUF2 GTSE1 CENPU CDK1 MAD2L1 CDC20 HMMR DLGAP5
SPAG5 ESPL1 ZWINT SPC24 SKA1
